Disease: Autosomal dominant spastic paraplegia type 36
Species: Homo sapiens
Database: Orphanet rare diseases and associated genes
Description: A complex form of hereditary spastic paraplegia, characterized by an onset in childhood or adulthood of progressive spastic paraplegia (with spastic gait, spasticity, lower limb weakness, pes cavus and urinary urgency) associated with the additional manifestation of peripheral sensorimotor neuropathy.
Identifier: ORPHA:320365
Parent terms: is a Autosomal dominant complex spastic paraplegia

Associated genes (1):
- SPG36 (spastic paraplegia 36 (autosomal dominant)): disease-causing germline mutation(s), PMID:19357379
